Gene set: primary alcohol metabolic process
Species: Homo sapiens
Database: Harmonizome dataset GO Biological Process Annotations 2023
Description: The chemical reactions and pathways involving primary alcohols. A primary alcohol is any alcohol in which a hydroxy group, -OH, is attached to a saturated carbon atom which has either three hydrogen atoms attached to it or only one other carbon atom and two hydrogen atoms attached to it. (Gene Ontology, GO_0034308)
Link: http://amigo.geneontology.org/amigo/term/GO_0034308
Set type: biological process
Association: gene-biological process associations from curated gene annotations
Measurement: association by literature curation

Genes (15):
ACP3 ALDH3A2 CYP11A1 CYP11B1 CYP11B2 GDE1 GDPD1 GDPD3 HSD11B2 IGF1 NAAA NAPEPLD PECR THTPA TKTL1
